Organism: Homo sapiens
Source: DSigDB
Evidence: kinase inhibitor profiling, Roche panel

Targets (4):
- AXL (AXL receptor tyrosine kinase): Ki 2.51189 nM
- FLT1 (fms related receptor tyrosine kinase 1): Ki 3.98107 nM
- FLT3 (fms related receptor tyrosine kinase 3): Ki 3.98107 nM
- LCK (LCK proto-oncogene, Src family tyrosine kinase): Ki 3.98107 nM

Compound: Kinome_430
